Organism: Bos taurus
Source: Gene Ontology annotations
Aspect: biological process
Evidence codes: IEA electronic annotation

Genes annotated directly (1):
- SHISA6 (shisa family member 6): involved in, IEA

GO term: regulation of AMPA glutamate receptor clustering
Any process that modulates the frequency, rate or extent of AMPA glutamate receptor clustering.
Identifier: GO:1904717
Synonyms: regulation of alpha-amino-3-hydroxy-5-methyl-4-isoxazole propionate selective glutamate receptor clustering; regulation of AMPA receptor clustering
Parent terms: is a regulation of glutamate receptor clustering
Regulates: regulates AMPA glutamate receptor clustering
